Organism: Homo sapiens
Source: DisGeNET, curated associations
Class: Neoplastic Process

Associated genes (13):
- TNFRSF8 (TNF receptor superfamily member 8): score 0.30; CTD; 2 papers
- CSF3 (colony stimulating factor 3): score 0.30; CTD; 1 papers
- GATA3 (GATA binding protein 3): score 0.30; CTD; 1 papers
- GSTP1 (glutathione S-transferase pi 1): score 0.30; CTD; 1 papers
- IFNA2 (interferon alpha 2): score 0.30; CTD; 1 papers
- NFKBIA (NFKB inhibitor alpha): score 0.30; CTD; 1 papers
- PTPN1 (protein tyrosine phosphatase non-receptor type 1): score 0.30; CTD; 1 papers
- PVT1 (Pvt1 oncogene): score 0.30; CTD; 1 papers
- REL (REL proto-oncogene, NF-kB subunit): score 0.30; CTD; 1 papers
- CFLAR (CASP8 and FADD like apoptosis regulator): score 0.30; CTD; 1 papers
- MTHFD2 (methylenetetrahydrofolate dehydrogenase (NADP+ dependent) 2, methenyltetrahydrofolate cyclohydrolase): score 0.30; CTD; 1 papers
- UGT1A1 (UDP glucuronosyltransferase family 1 member A1): score 0.30; CTD; 1 papers
- KLHDC8B (kelch domain containing 8B): score 0.30; CTD; 0 papers

Disease: Mixed Cellularity Hodgkin Lymphoma
UMLS: C0152266
